Organism: Homo sapiens
Source: Harmonizome dataset DisGeNET Gene-Disease Associations
Set type: disease
Association: gene-disease associations curated from genetic association studies
Measurement: genetic association by data aggregation from genome-wide association and other genetic association studies

Genes (43):
DCX NOTCH1 NF1 KRAS DLL3 HEY2 MET NOTCH2 HEY1 KIAA1549 A1BG SLC12A3 ANXA6 NDRG1 TSC1 TESC NKX2-1 LATS2 FGFR1 ACVR1 AR NCOA3 GLS2 MMP9 VEGFA
TP53 LATS1 UBASH3B ESR2 HGF MTOR DPYSL3 ESR1 BRAF MYC ATRX HIF1A PTPN11 CDK1 MMP3 PKD1 TSC2 NTRK2

Gene set: Subependymal Giant Cell Astrocytoma
Link: https://www.disgenet.org/browser/0/1/0/C0205768
